MP:0005202 lethargy
Mus musculus, Enrichr library MGI Mammalian Phenotype 2017

Set type: genes associated with a phenotype

Genes (86):
- Mcoln1 (mucolipin 1)
- Slc23a1 (solute carrier family 23 (nucleobase transporters), member 1)
- Mecp2 (methyl CpG binding protein 2)
- Slc19a3 (solute carrier family 19, member 3)
- Gnasas1 (GNAS antisense RNA 1)
- Nfkb1 (nuclear factor of kappa light polypeptide gene enhancer in B cells 1, p105)
- Ptges3 (prostaglandin E synthase 3)
- Lrrk1 (leucine-rich repeat kinase 1)
- Cpe (carboxypeptidase E)
- Aspa (aspartoacylase)
- Casr (calcium-sensing receptor)
- Asl (argininosuccinate lyase)
- Mc2r (melanocortin 2 receptor)
- Map1b (microtubule-associated protein 1B)
- Tnni3 (troponin I, cardiac 3)
- Chd2 (chromodomain helicase DNA binding protein 2)
- Hsd17b4 (hydroxysteroid (17-beta) dehydrogenase 4)
- Ptger4 (prostaglandin E receptor 4 (subtype EP4))
- Nrxn1 (neurexin I)
- Cisd2 (CDGSH iron sulfur domain 2)
- Ndufs4 (NADH:ubiquinone oxidoreductase core subunit S4)
- Rab27a (RAB27A, member RAS oncogene family)
- Des (desmin)
- Nphp3 (nephronophthisis 3 (adolescent))
- Golm1 (golgi membrane protein 1)
- Jam3 (junction adhesion molecule 3)
- Dnajc5 (DnaJ heat shock protein family (Hsp40) member C5)
- F5 (coagulation factor V)
- Smad3 (SMAD family member 3)
- Inppl1 (inositol polyphosphate phosphatase-like 1)
- Cacna2d2 (calcium channel, voltage-dependent, alpha 2/delta subunit 2)
- Mn1 (Mn1 proto-oncogene, transcriptional regulator)
- Prop1 (paired like homeodomain factor 1)
- Pou2f2 (POU domain, class 2, transcription factor 2)
- Col4a3 (collagen, type IV, alpha 3)
- Aqp1 (aquaporin 1)
- Rb1 (RB transcriptional corepressor 1)
- Grid2 (glutamate receptor, ionotropic, delta 2)
- Lrig2 (leucine-rich repeats and immunoglobulin-like domains 2)
- Slc34a1 (solute carrier family 34 (sodium phosphate), member 1)
- Epcam (epithelial cell adhesion molecule)
- Hmgb1 (high mobility group box 1)
- Aqp2 (aquaporin 2)
- Ctnnb1 (catenin beta 1)
- Dbt (dihydrolipoamide branched chain transacylase E2)
- Atp2b2 (ATPase, Ca++ transporting, plasma membrane 2)
- Lepr (leptin receptor)
- Vegfa (vascular endothelial growth factor A)
- Nt5e (5' nucleotidase, ecto)
- Cys1 (cystin 1)
- Elf3 (E74-like factor 3)
- Trp53 (transformation related protein 53)
- Hdac2 (histone deacetylase 2)
- Pck1 (phosphoenolpyruvate carboxykinase 1, cytosolic)
- Pdpn (podoplanin)
- Col10a1 (collagen, type X, alpha 1)
- Col19a1 (collagen, type XIX, alpha 1)
- Slc6a9 (solute carrier family 6 (neurotransmitter transporter, glycine), member 9)
- Cacnb4 (calcium channel, voltage-dependent, beta 4 subunit)
- Atp7a (ATPase, copper transporting, alpha polypeptide)
- Lama4 (laminin, alpha 4)
- Hexb (hexosaminidase B)
- Bicc1 (BicC family RNA binding protein 1)
- Atp2a2 (ATPase, Ca++ transporting, cardiac muscle, slow twitch 2)
- Lactb2 (lactamase, beta 2)
- Abca3 (ATP-binding cassette, sub-family A member 3)
- Elovl4 (ELOVL fatty acid elongase 4)
- Btd (biotinidase)
- Trim54 (tripartite motif-containing 54)
- Ppp1r3b (protein phosphatase 1, regulatory subunit 3B)
- Asxl2 (ASXL transcriptional regulator 2)
- Mboat7 (membrane bound O-acyltransferase domain containing 7)
- Scn3a (sodium channel, voltage-gated, type III, alpha)
- Stx11 (syntaxin 11)
- Gria2 (glutamate receptor, ionotropic, AMPA2 (alpha 2))
- Epha3 (Eph receptor A3)
- Decr1 (2,4-dienoyl CoA reductase 1, mitochondrial)
- Lamb2 (laminin, beta 2)
- Scnn1g (sodium channel, nonvoltage-gated 1 gamma)
- Cebpa (CCAAT/enhancer binding protein alpha)
- Timp3 (tissue inhibitor of metalloproteinase 3)
- Foxp3 (forkhead box P3)
- Socs7 (suppressor of cytokine signaling 7)
- Smpd1 (sphingomyelin phosphodiesterase 1, acid lysosomal)
- Asah1 (N-acylsphingosine amidohydrolase 1)
- Phox2a (paired-like homeobox 2a)
